cellular response to acidic pH (GO:0071468)
Drosophila melanogaster, FlyEnrichr library GO Biological Process GeneRIF

Set type: genes linked to the term through PubMed papers that mention both

Genes (14):
crc, Desat1, Gcn2, Gr64f, grk, mth, mus101, Obp69a, scu, Sirt4, sun, Thor, Top2, vas
